# HP_SQUARED_ILIAC_BONES

Organism: Homo sapiens
Source: MSigDB 2026.2.Hs, Human Phenotype Ontology

Squared iliac bones. A shift from the normally round (convex) appearance of the iliac wing towards a square-like appearance. [https://orcid.org/0000-0002-0736-9199]

Members (14):
- AEBP1 (AE binding protein 1)
- CEP120 (centrosomal protein 120)
- COG1 (component of oligomeric golgi complex 1)
- GNPNAT1 (glucosamine-phosphate N-acetyltransferase 1)
- HSPG2 (heparan sulfate proteoglycan 2)
- INPPL1 (inositol polyphosphate phosphatase like 1)
- LONP1 (lon peptidase 1, mitochondrial)
- MATN3 (matrilin 3)
- PAM16 (presequence translocase associated motor 16)
- PLCB3 (phospholipase C beta 3)
- PTH1R (parathyroid hormone 1 receptor)
- RMP64 (ribonuclease MRP subunit p64)
- RNU4ATAC (RNA, U4atac small nuclear)
- TRPV4 (transient receptor potential cation channel subfamily V member 4)

Exact source: HP:0003177
